GO0010001 glial cell differentiation
Mus musculus, miEAA, miRWalk GO mature

microRNAs (12):
mmu-miR-136-5p, mmu-miR-146a-5p, mmu-miR-15a-5p, mmu-miR-1a-3p, mmu-miR-223-3p, mmu-miR-24-3p, mmu-miR-26a-5p, mmu-miR-30e-5p, mmu-miR-34a-5p, mmu-miR-362-5p, mmu-miR-758-3p, mmu-miR-7b-5p
